# unspecified (part 3 of 13)

Organism: Danio rerio
Source: Alliance of Genome Resources curated wild-type expression
Aspect: zebrafish anatomy

Annotation with this anatomy term indicates that a structure was not specified by the author.

Genes expressed here, continued:
- neil1: (Gastrula:Shield, RNA in situ); (Cleavage:32-cell, RNA in situ); 32 more
- dhx37: (Blastula:1k-cell, RNA in situ); (Blastula:30%-epiboly, RNA in situ); 32 more
- glt8d1: (Cleavage:16-cell, RNA in situ); (Cleavage:8-cell, RNA in situ); 32 more
- knl1: (Pharyngula:High-pec, RNA in situ); (Blastula:Sphere, RNA in situ); 32 more
- arg2: (Segmentation:10-13 somites, RNA in situ); (Segmentation:1-4 somites, RNA in situ); 1 more
- necab2: (Pharyngula:High-pec, RNA in situ); (Hatching:Long-pec, RNA in situ)
- drc4: (Blastula:Sphere, RNA in situ); (Gastrula:50%-epiboly, RNA in situ); 32 more
- haus7: (Blastula:30%-epiboly, RNA in situ); (Pharyngula:Prim-5, RNA in situ); 32 more
- im:6912675: (Blastula:128-cell, RNA in situ); (Gastrula:Shield, RNA in situ); 32 more
- kyat3.2 (kynurenine aminotransferase 3, tandem duplicate 2): (Hatching:Long-pec, RNA in situ); (Pharyngula:High-pec, RNA in situ)
- arl11: (Gastrula:75%-epiboly, RNA in situ); (Hatching:Pec-fin, RNA in situ); 32 more
- skida1: (Hatching:Long-pec, RNA in situ); (Pharyngula:High-pec, RNA in situ)
- unk: (Gastrula:Germ-ring, RNA in situ); (Blastula:512-cell, RNA in situ); 32 more
- sirt1: (Segmentation:14-19 somites, RNA in situ); (Gastrula:Bud, RNA in situ); 32 more
- napab: (Zygote:1-cell, RNA in situ); (Gastrula:Germ-ring, RNA in situ); 32 more
- dkk1b: (Segmentation:14-19 somites, RNA in situ) PMID:17678853; (Segmentation:10-13 somites, RNA in situ) PMID:17678853; 6 more
- il1b: (Pharyngula:Prim-25, RT-PCR) PMID:16051172
- im:7145111: (Pharyngula:Prim-15, RNA in situ); (Cleavage:64-cell, RNA in situ); 32 more
- elof1: (Segmentation:10-13 somites, RNA in situ); (Segmentation:5-9 somites, RNA in situ); 32 more
- gramd1c: (Blastula:Sphere, RNA in situ); (Segmentation:5-9 somites, RNA in situ); 32 more
- foxc1a: (Segmentation:5-9 somites, RNA in situ) PMID:11562356; (Larval:Protruding-mouth, RT-PCR) PMID:15533792
- fli1: (Segmentation:14-19 somites, RNA in situ) PMID:15085134; (Segmentation:14-19 somites, RNA in situ) PMID:12397116; 19 more
- aqr: (Segmentation:1-4 somites, RNA in situ); (Cleavage:8-cell, RNA in situ); 32 more
- tada3l: (Blastula:256-cell, RNA in situ); (Blastula:1k-cell, RNA in situ); 32 more
- ets1: (Larval:Protruding-mouth, RNA in situ); (Blastula:30%-epiboly, RNA in situ); 6 more
- hnrnpa1b: (Blastula:High, RNA in situ); (Cleavage:2-cell, RNA in situ); 32 more
- glmna: (Cleavage:8-cell, RNA in situ); (Blastula:256-cell, RNA in situ); 32 more
- gnrh3: (Pharyngula:Prim-5, RNA in situ) PMID:14678830; (Adult, RNA in situ) PMID:12899844; 2 more
- grin2da: (Pharyngula:Prim-25, RNA in situ); (Pharyngula:High-pec, RNA in situ); 2 more
- im:7150909: (Cleavage:16-cell, RNA in situ); (Blastula:High, RNA in situ); 32 more
- mlst8: (Gastrula:50%-epiboly, RNA in situ); (Gastrula:90%-epiboly, RNA in situ); 32 more
- efna5a: (Pharyngula:High-pec, RNA in situ) PMID:10357940; (Pharyngula:Prim-5, RNA in situ) PMID:10357940; 3 more
- riox1 (ribosomal oxygenase 1): (Hatching:Pec-fin, RNA in situ); (Gastrula:Bud, RNA in situ); 32 more
- rxrbb: (Gastrula:75%-epiboly, northern) PMID:7565671; (Gastrula:90%-epiboly, northern) PMID:7565671; 4 more
- grinab: (Blastula:Oblong, RNA in situ); (Cleavage:4-cell, RNA in situ); 32 more
- setdb1b: (Gastrula:90%-epiboly, RNA in situ); (Blastula:Sphere, RNA in situ); 32 more
- aldoaa: (Gastrula:Shield, RNA in situ); (Segmentation:14-19 somites, RNA in situ); 33 more
- pola2 (polymerase (DNA directed), alpha 2): (Gastrula:Germ-ring, RNA in situ); (Pharyngula:Prim-15, RNA in situ); 32 more
- rab1bb: (Pharyngula:High-pec, RNA in situ); (Pharyngula:Prim-15, RNA in situ); 2 more
- snrpd3l: (Cleavage:2-cell, RNA in situ); (Cleavage:32-cell, RNA in situ); 32 more
- st18 (ST18 C2H2C-type zinc finger transcription factor): (Cleavage:8-cell, RNA in situ); (Blastula:Dome, RNA in situ); 32 more
- ivd: (Cleavage:2-cell, RNA in situ); (Blastula:30%-epiboly, RNA in situ); 32 more
- ngly1: (Hatching:Pec-fin, RNA in situ); (Pharyngula:Prim-15, RNA in situ); 32 more
- kif15: (Cleavage:8-cell, RNA in situ); (Pharyngula:Prim-5, RNA in situ); 13 more
- ddx39aa: (Blastula:256-cell, RNA in situ); (Blastula:128-cell, RNA in situ); 32 more
- ephb4b: (Blastula:Sphere, cDNA clone) PMID:9765210; (Gastrula:Bud, cDNA clone) PMID:9765210; 13 more
- cd34: (Segmentation:14-19 somites, RNA in situ); (Segmentation:20-25 somites, RNA in situ)
- zfand6: (Hatching:Pec-fin, RNA in situ); (Cleavage:8-cell, RNA in situ); 32 more
- prdm1b: (Segmentation:14-19 somites, RNA in situ) PMID:18231586
- zic2a: (Pharyngula:Prim-5, RNA in situ) PMID:16436624; (Gastrula:Shield, RNA in situ) PMID:15151985
- im:6912082: (Blastula:Oblong, RNA in situ); (Hatching:Long-pec, RNA in situ); 32 more
- atrnl1b: (Blastula:Sphere, RNA in situ); (Segmentation:14-19 somites, RNA in situ); 32 more
- cdc73: (Cleavage:8-cell, RNA in situ); (Blastula:Oblong, RNA in situ); 32 more
- elmo1: (Segmentation:10-13 somites, RNA in situ); (Blastula:512-cell, RNA in situ); 32 more
- tgds: (Hatching:Long-pec, RNA in situ); (Pharyngula:High-pec, RNA in situ); 32 more
- tal2: (Pharyngula:High-pec, RNA in situ) PMID:14678833; (Segmentation:20-25 somites, RNA in situ) PMID:14678833; 4 more
- angel2: (Hatching:Long-pec, RNA in situ); (Pharyngula:High-pec, RNA in situ); 5 more
- im:7140990: (Gastrula:90%-epiboly, RNA in situ); (Segmentation:26+ somites, RNA in situ); 32 more
- stx4: (Pharyngula:Prim-5, RNA in situ); (Zygote:1-cell, RNA in situ); 32 more
- dixdc1b: (Gastrula:90%-epiboly, RNA in situ); (Pharyngula:Prim-25, RNA in situ); 32 more
- cyp11a1.1: (Segmentation:20-25 somites, RNA in situ); (Segmentation:26+ somites, RNA in situ); 6 more
- scoca: (Segmentation:1-4 somites, RNA in situ); (Cleavage:32-cell, RNA in situ); 32 more
- slc27a2a: (Pharyngula:High-pec, RNA in situ); (Hatching:Long-pec, RNA in situ)
- ilf2 (interleukin enhancer binding factor 2): (Blastula:128-cell, RNA in situ); (Segmentation:1-4 somites, RNA in situ); 32 more
- degs1: (Pharyngula:Prim-25, RNA in situ); (Pharyngula:High-pec, RNA in situ); 8 more
- sb:cb149: (Gastrula:50%-epiboly, RNA in situ); (Gastrula:90%-epiboly, RNA in situ); 4 more
- ddias (DNA damage induced apoptosis suppressor): (Segmentation:20-25 somites, RNA in situ); (Cleavage:4-cell, RNA in situ); 32 more
- eif3l: (Segmentation:10-13 somites, RNA in situ); (Cleavage:64-cell, RNA in situ); 32 more
- ddx18: (Gastrula:Germ-ring, RNA in situ); (Gastrula:75%-epiboly, RNA in situ); 4 more
- pex26: (Blastula:128-cell, RNA in situ); (Blastula:1k-cell, RNA in situ); 32 more
- nsa2: (Pharyngula:Prim-25, RNA in situ); (Gastrula:Shield, RNA in situ); 32 more
- bbs1: (Blastula:Sphere, RNA in situ); (Zygote:1-cell, RNA in situ); 32 more
- zcchc9: (Pharyngula:Prim-25, RNA in situ); (Segmentation:1-4 somites, RNA in situ); 32 more
- slc23a4: (Gastrula:Shield, RNA in situ); (Segmentation:20-25 somites, RNA in situ); 11 more
- eif2b1: (Pharyngula:Prim-25, RNA in situ); (Pharyngula:Prim-15, RNA in situ); 2 more
- sra1: (Gastrula:50%-epiboly, RNA in situ); (Blastula:Sphere, RNA in situ); 32 more
- srek1: (Pharyngula:Prim-15, RNA in situ); (Blastula:Dome, RNA in situ); 32 more
- nudcd2: (Blastula:128-cell, RNA in situ); (Zygote:1-cell, RNA in situ); 32 more
- npffl: (Pharyngula:Prim-15, RNA in situ) PMID:12204285; (Pharyngula:Prim-25, RNA in situ) PMID:12204285; 3 more
- pcdh2a33: (Adult, RT-PCR) PMID:15475161
- pax3a: (Segmentation:26+ somites, RT-PCR) PMID:11976951; (Segmentation:5-9 somites, RT-PCR) PMID:11976951; 6 more
- nppa: (Larval:Day 4, RNA in situ) PMID:14573521
- vim: (Segmentation:1-4 somites, RNA in situ) PMID:9860133
- srsf3b: (Cleavage:32-cell, RNA in situ); (Blastula:512-cell, RNA in situ); 32 more
- tra2a: (Segmentation:14-19 somites, RNA in situ); (Segmentation:20-25 somites, RNA in situ); 32 more
- im:7136625: (Blastula:512-cell, RNA in situ); (Blastula:Sphere, RNA in situ); 32 more
- smpdl3b: (Blastula:512-cell, RNA in situ); (Cleavage:64-cell, RNA in situ); 32 more
- mrpl33: (Blastula:High, RNA in situ); (Hatching:Pec-fin, RNA in situ); 32 more
- tcf25 (TCF25 ribosome quality control complex subunit): (Gastrula:Germ-ring, RNA in situ); (Gastrula:Shield, RNA in situ); 4 more
- pmf1: (Segmentation:20-25 somites, RNA in situ); (Hatching:Long-pec, RNA in situ); 5 more
- uggt1: (Blastula:Dome, RNA in situ); (Blastula:1k-cell, RNA in situ); 32 more
- c9: (Hatching:Long-pec, RNA in situ); (Pharyngula:High-pec, RNA in situ)
- akr7a3: (Pharyngula:Prim-25, RNA in situ); (Pharyngula:Prim-15, RNA in situ)
- myhz1.1: (Pharyngula:Prim-15, RNA in situ) PMID:14711879; (Pharyngula:Prim-5, RNA in situ) PMID:12412043
- apoba: (Pharyngula:High-pec, RNA in situ); (Hatching:Long-pec, RNA in situ)
- nitr1i: (Adult, cDNA clone) PMID:11381126
- dffb: (Pharyngula:Prim-15, RNA in situ); (Cleavage:64-cell, RNA in situ); 32 more
- lrrtm2: (Segmentation:5-9 somites, RNA in situ); (Segmentation:1-4 somites, RNA in situ); 1 more
- hoxc9a: (Segmentation:10-13 somites, RNA in situ); (Segmentation:14-19 somites, RNA in situ); 2 more
- im:7141159: (Cleavage:16-cell, RNA in situ); (Segmentation:14-19 somites, RNA in situ); 32 more
- ttll12: (Gastrula:Shield, RNA in situ); (Pharyngula:Prim-25, RNA in situ); 32 more
- hnf4b: (Pharyngula:High-pec, RNA in situ); (Hatching:Long-pec, RNA in situ)
- psmd13: (Segmentation:1-4 somites, RNA in situ); (Gastrula:Germ-ring, RNA in situ); 32 more
- septin8a: (Segmentation:10-13 somites, RNA in situ); (Blastula:512-cell, RNA in situ); 32 more
- szl: (Gastrula:Bud, RNA in situ) PMID:12885555; (Segmentation:1-4 somites, RNA in situ) PMID:12885555; 6 more
- im:7136896: (Pharyngula:Prim-5, RNA in situ); (Blastula:Oblong, RNA in situ); 32 more
- tgm2a: (Segmentation:26+ somites, RNA in situ); (Pharyngula:Prim-5, RNA in situ); 1 more
- tubd1: (Blastula:High, RNA in situ); (Cleavage:64-cell, RNA in situ); 32 more
- rbis (ribosomal biogenesis factor): (Segmentation:5-9 somites, RNA in situ)
- wdr45: (Blastula:512-cell, RNA in situ); (Blastula:Dome, RNA in situ); 32 more
- eprs1: (Segmentation:1-4 somites, RNA in situ); (Segmentation:5-9 somites, RNA in situ); 32 more
- rps6kal (ribosomal protein S6 kinase a, like): (Cleavage:32-cell, RNA in situ); (Pharyngula:Prim-5, RNA in situ); 32 more
- zbtb3: (Pharyngula:High-pec, RNA in situ); (Blastula:Dome, RNA in situ); 32 more
- im:7152258: (Cleavage:4-cell, RNA in situ); (Gastrula:Shield, RNA in situ); 32 more
- bmal1a: (Adult, northern) PMID:10760301; (Adult, northern) PMID:12354100; 36 more
- im:7139202: (Blastula:512-cell, RNA in situ); (Gastrula:Bud, RNA in situ); 32 more
- zic1: (Pharyngula:Prim-5, RNA in situ) PMID:11922991; (Gastrula:Bud, RNA in situ) PMID:12223403; 7 more
- bhik: (Pharyngula:Prim-15, RNA in situ); (Blastula:1k-cell, RT-PCR) PMID:10415354; 28 more
- fnta: (Blastula:High, RNA in situ); (Blastula:Oblong, RNA in situ); 32 more
- cdkn1ca: (Segmentation:1-4 somites, RNA in situ) PMID:16033893; (Pharyngula:Prim-25, RNA in situ) PMID:16033893
- hjurp (Holliday junction recognition protein): (Gastrula:75%-epiboly, RNA in situ); (Gastrula:Bud, RNA in situ); 4 more
- im:7145328: (Blastula:Oblong, RNA in situ); (Cleavage:8-cell, RNA in situ); 32 more
- ccne2 (cyclin E2): (Pharyngula:Prim-5, RNA in situ) PMID:16150706
- adgrg6: (Larval:Day 5, RNA in situ)
- vtg1: (Adult, RNA in situ) PMID:12932697; (Adult, northern) PMID:12354659; 3 more
- gtf3c4: (Cleavage:2-cell, RNA in situ); (Gastrula:Bud, RNA in situ); 32 more
- id1: (Blastula:30%-epiboly, RNA in situ)
- nphp4: (Hatching:Long-pec, RNA in situ) PMID:21596840; (Segmentation:5-9 somites, RNA in situ) PMID:21596840; 1 more
- tead3a: (Gastrula:75%-epiboly, RNA in situ); (Gastrula:50%-epiboly, RNA in situ); 4 more
- papola: (Gastrula:50%-epiboly, RNA in situ); (Pharyngula:Prim-15, RNA in situ); 32 more
- atp5if1b: (Pharyngula:Prim-25, RNA in situ); (Pharyngula:High-pec, RNA in situ); 2 more
- im:5159996: (Segmentation:1-4 somites, RNA in situ); (Gastrula:Bud, RNA in situ); 32 more
- sp8b: (Pharyngula:Prim-5, RNA in situ) PMID:15464585; (Segmentation:20-25 somites, RNA in situ) PMID:15358670; 7 more
- picalma: (Pharyngula:High-pec, RNA in situ); (Pharyngula:Prim-15, RNA in situ); 32 more
- pfdn5: (Blastula:30%-epiboly, RNA in situ); (Segmentation:1-4 somites, RNA in situ); 32 more
- im:7149939: (Gastrula:75%-epiboly, RNA in situ); (Hatching:Pec-fin, RNA in situ); 32 more
- lmo2: (Pharyngula:Prim-25, RNA in situ); (Segmentation:10-13 somites, RNA in situ) PMID:14602685; 5 more
- hes1: (Gastrula:50%-epiboly, RNA in situ) PMID:15023930; (Segmentation:10-13 somites, RNA in situ) PMID:15023930; 4 more
- muc5.3: (Blastula:Dome, RNA in situ); (Gastrula:75%-epiboly, RNA in situ); 32 more
- si:ch211-191d15.2: (Hatching:Pec-fin, RNA in situ); (Cleavage:4-cell, RNA in situ); 32 more
- myod1: (Gastrula:90%-epiboly, RNA in situ) PMID:14711879; (Segmentation:5-9 somites, RNA in situ) PMID:16156897; 69 more
- wnt10a: (Segmentation:14-19 somites, RT-PCR) PMID:15630025; (Segmentation:10-13 somites, RT-PCR) PMID:15630025
- steep1: (Blastula:High, RNA in situ); (Gastrula:90%-epiboly, RNA in situ); 32 more
- naa15b (N-alpha-acetyltransferase 15, NatA auxiliary subunit b): (Segmentation:26+ somites, RNA in situ); (Pharyngula:Prim-5, RNA in situ); 1 more
- rps12: (Segmentation:26+ somites, RNA in situ); (Cleavage:64-cell, RNA in situ); 32 more
- ap2b1: (Segmentation:26+ somites, RNA in situ); (Gastrula:50%-epiboly, RNA in situ); 32 more
- psmg2: (Cleavage:32-cell, RNA in situ); (Segmentation:1-4 somites, RNA in situ); 32 more
- trnau1apb (tRNA selenocysteine 1 associated protein 1b): (Blastula:128-cell, RNA in situ); (Blastula:1k-cell, RNA in situ); 32 more
- boc: (Gastrula:75%-epiboly, RNA in situ) PMID:15776441
- sb:cb92: (Gastrula:50%-epiboly, RNA in situ); (Gastrula:75%-epiboly, RNA in situ); 4 more
- mybl2a: (Segmentation:26+ somites, RNA in situ) PMID:15314655
- atg101: (Blastula:128-cell, RNA in situ); (Zygote:1-cell, RNA in situ); 32 more
- fbxw11b (F-box and WD repeat domain containing 11b): (Gastrula:90%-epiboly, RNA in situ); (Gastrula:Shield, RNA in situ); 32 more
- rpl12: (Blastula:256-cell, RNA in situ); (Pharyngula:Prim-5, RNA in situ); 32 more
- snrpd2: (Cleavage:8-cell, RNA in situ); (Blastula:512-cell, RNA in situ); 32 more
- atoh1a: (Hatching:Long-pec, RNA in situ) PMID:11287207; (Pharyngula:Prim-25, RNA in situ) PMID:11287207; 2 more
- m6pr (mannose-6-phosphate receptor (cation dependent)): (Cleavage:64-cell, RNA in situ) PMID:16411117; (Gastrula:Bud, RNA in situ) PMID:16411117; 4 more
- rbm7: (Pharyngula:Prim-15, RNA in situ); (Blastula:Oblong, RNA in situ); 32 more
- adra2c: (Hatching:Long-pec, RT-PCR) PMID:16000146
- parn: (Cleavage:32-cell, RNA in situ); (Blastula:512-cell, RNA in situ); 32 more
- anp32a: (Pharyngula:High-pec, RNA in situ); (Gastrula:75%-epiboly, RNA in situ); 32 more
- eps8l1b: (Gastrula:Germ-ring, RNA in situ); (Gastrula:Shield, RNA in situ); 32 more
- naa60: (Cleavage:2-cell, RNA in situ); (Cleavage:32-cell, RNA in situ); 32 more
- rpl26: (Segmentation:1-4 somites, RNA in situ); (Pharyngula:Prim-5, RNA in situ); 32 more
- aglb: (Segmentation:10-13 somites, RNA in situ); (Blastula:512-cell, RNA in situ); 32 more
- im:6911407: (Blastula:256-cell, RNA in situ); (Hatching:Pec-fin, RNA in situ); 32 more
- si:ch211-286c5.3: (Segmentation:20-25 somites, RNA in situ); (Gastrula:75%-epiboly, RNA in situ); 32 more
- ankrd13c: (Blastula:256-cell, RNA in situ); (Blastula:Oblong, RNA in situ); 32 more
- smu1a: (Blastula:Oblong, RNA in situ); (Pharyngula:Prim-15, RNA in situ); 32 more
- l1cama: (Cleavage:2-cell, RNA in situ); (Blastula:30%-epiboly, RNA in situ); 3 more
- prpf40a: (Cleavage:2-cell, RNA in situ); (Gastrula:90%-epiboly, RNA in situ); 32 more
- cttnl: (Cleavage:32-cell, RNA in situ); (Blastula:30%-epiboly, RNA in situ); 32 more
- wu:fe14d06: (Segmentation:14-19 somites, RT-PCR) PMID:15937927
- melk: (Gastrula:Bud, RNA in situ) PMID:16024803
- hic1l: (Segmentation:1-4 somites, RNA in situ); (Blastula:128-cell, RNA in situ); 32 more
- grk7a: (Larval:Day 5, immunohistochemistry) PMID:16039565
- mis12: (Blastula:Dome, RNA in situ); (Segmentation:14-19 somites, RNA in situ); 32 more
- zgc:66483: (Gastrula:Germ-ring, RNA in situ); (Blastula:High, RNA in situ); 32 more
- vta1: (Blastula:1k-cell, RNA in situ); (Cleavage:32-cell, RNA in situ); 32 more
- otub1b: (Gastrula:Bud, RNA in situ); (Blastula:256-cell, RNA in situ); 32 more
- wu:fb80e01 (wu:fb80e01): (Blastula:30%-epiboly, RNA in situ); (Gastrula:Shield, RNA in situ)
- rexo4: (Cleavage:4-cell, RNA in situ); (Blastula:Sphere, RNA in situ); 32 more
- atm: (Gastrula:Bud, northern) PMID:15235110; (Hatching:Long-pec, northern) PMID:15235110; 8 more
- cldnd1a: (Blastula:Sphere, RNA in situ); (Segmentation:14-19 somites, RNA in situ); 32 more
- atrx: (Cleavage:64-cell, RNA in situ); (Segmentation:10-13 somites, RNA in situ); 32 more
- im:7138491: (Hatching:Long-pec, RNA in situ); (Pharyngula:High-pec, RNA in situ)
- samm50: (Segmentation:26+ somites, RNA in situ); (Segmentation:14-19 somites, RNA in situ); 32 more
- fbxo42: (Blastula:512-cell, RNA in situ); (Gastrula:Bud, RNA in situ); 32 more
- mtch2: (Gastrula:90%-epiboly, RNA in situ); (Cleavage:2-cell, RNA in situ); 32 more
- ephb4a: (Segmentation:10-13 somites, RNA in situ) PMID:11440248; (Segmentation:5-9 somites, RNA in situ) PMID:23554940; 1 more
- tnip1: (Pharyngula:Prim-5, RNA in situ); (Gastrula:Germ-ring, RNA in situ); 32 more
- im:7144602 (im:7144602): (Segmentation:20-25 somites, RNA in situ); (Pharyngula:Prim-5, RNA in situ); 32 more
- parp1: (Segmentation:5-9 somites, RNA in situ); (Segmentation:26+ somites, RNA in situ); 32 more
- im:7148143: (Segmentation:14-19 somites, RNA in situ); (Blastula:High, RNA in situ); 32 more
- ihhb: (Gastrula:Bud, RNA in situ) PMID:16942865; (Gastrula:Bud, RNA in situ) PMID:15660164; 1 more
- nipsnap2: (Segmentation:1-4 somites, RNA in situ); (Pharyngula:High-pec, RNA in situ); 32 more
- plekhf2: (Cleavage:64-cell, RNA in situ); (Pharyngula:High-pec, RNA in situ); 32 more
- emp2: (Segmentation:5-9 somites, RNA in situ); (Cleavage:4-cell, RNA in situ); 32 more
- im:7153281: (Gastrula:75%-epiboly, RNA in situ); (Gastrula:50%-epiboly, RNA in situ); 32 more
- aspm: (Pharyngula:Prim-5, RNA in situ) PMID:19278998
- rybpa: (Segmentation:5-9 somites, RNA in situ); (Segmentation:14-19 somites, RNA in situ); 8 more
- rab28: (Segmentation:1-4 somites, RNA in situ); (Segmentation:5-9 somites, RNA in situ); 13 more
- krcp: (Segmentation:10-13 somites, RNA in situ) PMID:15621534
- rdh10a: (Gastrula:Bud, RNA in situ); (Gastrula:Germ-ring, RNA in situ); 4 more
- slc25a11: (Blastula:1k-cell, RNA in situ); (Pharyngula:High-pec, RNA in situ); 32 more
- jade3: (Blastula:128-cell, RNA in situ); (Cleavage:2-cell, RNA in situ); 32 more
- lmx1ba: (Larval:Protruding-mouth, RT-PCR) PMID:15533792
- irx5a: (Segmentation:14-19 somites, RNA in situ) PMID:11429297; (Pharyngula:Prim-5, RNA in situ) PMID:15064948; 6 more
- im:7149483: (Segmentation:14-19 somites, RNA in situ); (Hatching:Long-pec, RNA in situ); 32 more
- ostc: (Segmentation:26+ somites, RNA in situ); (Segmentation:20-25 somites, RNA in situ); 1 more
- ywhah: (Gastrula:90%-epiboly, RNA in situ); (Segmentation:5-9 somites, RNA in situ); 7 more
- impa1: (Gastrula:90%-epiboly, RNA in situ); (Segmentation:26+ somites, RNA in situ); 32 more
- axin1: (Blastula:Sphere, RNA in situ) PMID:11390362; (Gastrula:75%-epiboly, RNA in situ) PMID:11390362; 3 more
- ascc1: (Pharyngula:Prim-5, RNA in situ); (Cleavage:8-cell, RNA in situ); 32 more
- dcp2: (Hatching:Pec-fin, RNA in situ); (Cleavage:8-cell, RNA in situ); 32 more
- tuba4l: (Gastrula:75%-epiboly, RNA in situ); (Cleavage:2-cell, RNA in situ); 32 more
- parp3: (Segmentation:20-25 somites, RNA in situ); (Pharyngula:High-pec, RNA in situ); 5 more
- secisbp2: (Segmentation:20-25 somites, RNA in situ); (Gastrula:90%-epiboly, RNA in situ); 32 more
- acp1: (Blastula:Oblong, RNA in situ); (Cleavage:64-cell, RNA in situ); 32 more
- lin28ab: (Gastrula:Germ-ring, RNA in situ); (Gastrula:Bud, RNA in situ); 4 more
- sepsecs (Sep (O-phosphoserine) tRNA:Sec (selenocysteine) tRNA synthase): (Cleavage:16-cell, RNA in situ); (Blastula:Dome, RNA in situ); 32 more
- glcea: (Blastula:1k-cell, RT-PCR) PMID:16156897; (Gastrula:Shield, RT-PCR) PMID:16156897; 11 more
- abhd14b (abhydrolase domain containing 14B): (Blastula:128-cell, RNA in situ); (Segmentation:14-19 somites, RNA in situ); 32 more
- snn: (Cleavage:2-cell, RNA in situ); (Cleavage:32-cell, RNA in situ); 32 more
- ints6l: (Blastula:256-cell, RNA in situ); (Hatching:Long-pec, RNA in situ); 32 more
- mcm4: (Segmentation:10-13 somites, RNA in situ); (Segmentation:5-9 somites, RNA in situ); 7 more
- tmem263: (Cleavage:64-cell, RNA in situ); (Gastrula:Germ-ring, RNA in situ); 32 more
- ddost: (Pharyngula:Prim-25, RNA in situ); (Segmentation:20-25 somites, RNA in situ); 6 more
- laptm4a: (Segmentation:5-9 somites, RNA in situ); (Blastula:256-cell, RNA in situ); 32 more
- glud1a: (Cleavage:8-cell, RNA in situ); (Blastula:30%-epiboly, RNA in situ); 2 more
- slc35b4: (Gastrula:75%-epiboly, RNA in situ); (Pharyngula:Prim-25, RNA in situ); 12 more
- stt3a: (Blastula:High, RNA in situ); (Pharyngula:Prim-15, RNA in situ); 32 more
- prss35: (Gastrula:90%-epiboly, RNA in situ); (Gastrula:Bud, RNA in situ); 32 more
- znf395b: (Pharyngula:Prim-15, RNA in situ); (Segmentation:20-25 somites, RNA in situ); 3 more
- im:7149320: (Pharyngula:High-pec, RNA in situ); (Cleavage:2-cell, RNA in situ); 32 more
- pcdh2a39: (Adult, RT-PCR) PMID:15475161
- rbm4.1: (Blastula:Oblong, RNA in situ); (Blastula:Dome, RNA in situ); 32 more
- slc25a10b: (Cleavage:16-cell, RNA in situ); (Segmentation:5-9 somites, RNA in situ); 32 more
- pdia6: (Hatching:Long-pec, RNA in situ) PMID:12368263; (Gastrula:75%-epiboly, RNA in situ) PMID:12368263; 5 more
- prpf19: (Gastrula:Bud, RNA in situ); (Segmentation:14-19 somites, RNA in situ); 32 more
- fbxo36b: (Hatching:Long-pec, RNA in situ); (Larval:Day 5, RNA in situ); 3 more
- zgc:152986: (Gastrula:50%-epiboly, RNA in situ); (Blastula:30%-epiboly, RNA in situ); 32 more
- tmem19: (Cleavage:16-cell, RNA in situ); (Blastula:Dome, RNA in situ); 32 more
- exosc10: (Segmentation:14-19 somites, RNA in situ); (Blastula:1k-cell, RNA in situ); 32 more
- hif1al: (Pharyngula:Prim-5, RNA in situ); (Segmentation:5-9 somites, RNA in situ); 32 more
- rfc3: (Segmentation:14-19 somites, RNA in situ)
- nup98: (Zygote:1-cell, RNA in situ); (Cleavage:16-cell, RNA in situ); 32 more
- gclc: (Segmentation:1-4 somites, RNA in situ); (Segmentation:10-13 somites, RNA in situ); 1 more
- dnajc4: (Segmentation:1-4 somites, RNA in situ); (Blastula:Dome, RNA in situ); 32 more
- im:7140695: (Blastula:256-cell, RNA in situ); (Blastula:30%-epiboly, RNA in situ); 32 more
- eef1db: (Pharyngula:Prim-25, RNA in situ); (Blastula:High, RNA in situ); 32 more
- gatad1: (Blastula:512-cell, RNA in situ); (Pharyngula:High-pec, RNA in situ); 32 more
- ctsf: (Segmentation:1-4 somites, RNA in situ); (Segmentation:5-9 somites, RNA in situ); 2 more
- im:7138933: (Blastula:High, RNA in situ); (Segmentation:5-9 somites, RNA in situ); 32 more
- gde1: (Gastrula:50%-epiboly, RNA in situ); (Blastula:Dome, RNA in situ); 32 more
- unga (uracil DNA glycosylase a): (Cleavage:16-cell, RNA in situ); (Hatching:Long-pec, RNA in situ); 32 more
- lztfl1 (leucine zipper transcription factor-like 1): (Cleavage:32-cell, RNA in situ); (Blastula:256-cell, RNA in situ); 32 more
- tpcn2: (Blastula:30%-epiboly, RNA in situ); (Cleavage:32-cell, RNA in situ); 32 more
- msrb1a: (Gastrula:Bud, RNA in situ); (Gastrula:90%-epiboly, RNA in situ); 4 more
- lrrtm4l2: (Segmentation:5-9 somites, RNA in situ); (Segmentation:1-4 somites, RNA in situ); 2 more
- znf207b: (Blastula:128-cell, RNA in situ); (Blastula:Oblong, RNA in situ); 32 more
- im:7138388: (Segmentation:14-19 somites, RNA in situ); (Blastula:Oblong, RNA in situ); 32 more
- vbp1: (Pharyngula:High-pec, RNA in situ); (Pharyngula:Prim-25, RNA in situ); 6 more
- ptger2a: (Gastrula:Shield, RNA in situ); (Pharyngula:Prim-15, RNA in situ); 40 more
- im:7142727: (Segmentation:1-4 somites, RNA in situ); (Cleavage:4-cell, RNA in situ); 32 more
- rasgef1bb (RasGEF domain family, member 1Bb): (Cleavage:32-cell, RNA in situ); (Blastula:128-cell, RNA in situ); 32 more
- im:7136028: (Blastula:High, RNA in situ); (Pharyngula:High-pec, RNA in situ); 32 more
- katnb1 (katanin regulatory subunit B1): (Cleavage:8-cell, RNA in situ); (Segmentation:26+ somites, RNA in situ); 32 more
- pou5f3: (Gastrula:75%-epiboly, RNA in situ); (Gastrula:50%-epiboly, RNA in situ) PMID:14723850; 13 more
- nudc: (Pharyngula:Prim-5, RNA in situ); (Blastula:128-cell, RNA in situ); 32 more
- txlng: (Segmentation:26+ somites, RNA in situ); (Blastula:30%-epiboly, RNA in situ); 32 more
- zc3h11a: (Segmentation:5-9 somites, RNA in situ); (Gastrula:Germ-ring, RNA in situ); 32 more
- mafa: (Segmentation:14-19 somites, cDNA clone) PMID:11134968; (Segmentation:20-25 somites, cDNA clone) PMID:11134968; 1 more
- prpf3: (Blastula:1k-cell, RNA in situ); (Segmentation:14-19 somites, RNA in situ); 32 more
- tpx2: (Gastrula:75%-epiboly, RNA in situ); (Gastrula:Shield, RNA in situ); 8 more
- arpc5la: (Gastrula:Shield, RNA in situ); (Segmentation:20-25 somites, RNA in situ); 11 more
- im:7156727: (Gastrula:Shield, RNA in situ); (Segmentation:26+ somites, RNA in situ); 12 more
- ptpmt1: (Segmentation:20-25 somites, RNA in situ); (Blastula:Dome, RNA in situ); 32 more
- dek: (Gastrula:Bud, RNA in situ); (Gastrula:90%-epiboly, RNA in situ); 32 more
- c3a.3: (Adult, cDNA clone) PMID:9874500
- esf1: (Pharyngula:Prim-15, RNA in situ); (Hatching:Pec-fin, RNA in situ); 32 more
- atg13: (Segmentation:20-25 somites, RNA in situ); (Gastrula:Shield, RNA in situ); 32 more
- dao.1: (Pharyngula:High-pec, RNA in situ); (Hatching:Long-pec, RNA in situ)
- fem1c: (Gastrula:Shield, RNA in situ); (Segmentation:5-9 somites, RNA in situ); 32 more
- sod1: (Segmentation:14-19 somites, RNA in situ); (Blastula:Dome, RNA in situ); 33 more
- arl8ba: (Blastula:512-cell, RNA in situ); (Blastula:Sphere, RNA in situ); 32 more
- cd82a: (Segmentation:5-9 somites, RNA in situ); (Segmentation:14-19 somites, RNA in situ)
- ppcs (phosphopantothenoylcysteine synthetase): (Gastrula:Germ-ring, RNA in situ); (Blastula:1k-cell, RNA in situ); 32 more
- med30 (mediator complex subunit 30): (Cleavage:2-cell, RNA in situ); (Cleavage:32-cell, RNA in situ); 32 more
- tfb1m: (Blastula:High, RNA in situ); (Segmentation:20-25 somites, RNA in situ); 32 more
- spg21: (Segmentation:26+ somites, RNA in situ); (Pharyngula:Prim-5, RNA in situ); 32 more
- gpr161b: (Pharyngula:Prim-15, RNA in situ); (Pharyngula:Prim-25, RNA in situ); 7 more
- meis3: (Segmentation:5-9 somites, RNA in situ) PMID:11307172; (Gastrula:Bud, RNA in situ) PMID:11307172; 14 more
- rictora: (Segmentation:5-9 somites, RNA in situ); (Zygote:1-cell, RNA in situ); 32 more
- zgc:153292: (Pharyngula:Prim-5, RNA in situ); (Pharyngula:Prim-15, RNA in situ); 32 more
- actn4 (actinin, alpha 4): (Blastula:Sphere, RNA in situ); (Segmentation:10-13 somites, RNA in situ); 32 more
- gtpbp4: (Zygote:1-cell, RNA in situ); (Hatching:Pec-fin, RNA in situ); 32 more
- gnsb: (Segmentation:26+ somites, RNA in situ); (Pharyngula:Prim-5, RNA in situ); 1 more
- dnm1l: (Blastula:30%-epiboly, RNA in situ); (Cleavage:32-cell, RNA in situ); 32 more
- im:7137339: (Gastrula:75%-epiboly, RNA in situ); (Gastrula:Shield, RNA in situ); 4 more
- sec61a1b: (Blastula:30%-epiboly, RNA in situ)
- pin1: (Segmentation:10-13 somites, RNA in situ); (Gastrula:50%-epiboly, RNA in situ); 32 more
- im:7156696: (Segmentation:26+ somites, RNA in situ); (Gastrula:90%-epiboly, RNA in situ); 32 more
- cbln1: (Segmentation:5-9 somites, RNA in situ); (Gastrula:Shield, RNA in situ); 32 more
- ved: (Segmentation:20-25 somites, RNA in situ) PMID:15188434; (Hatching:Long-pec, RT-PCR) PMID:15188434; 32 more
- dynlrb1: (Gastrula:50%-epiboly, RNA in situ); (Blastula:128-cell, RNA in situ); 32 more
- rab42b (RAB42, member RAS oncogene family): (Hatching:Long-pec, RNA in situ); (Pharyngula:High-pec, RNA in situ)
- pfkfb2a: (Blastula:512-cell, RNA in situ); (Segmentation:10-13 somites, RNA in situ); 32 more
- f11r.1: (Segmentation:5-9 somites, RNA in situ); (Segmentation:1-4 somites, RNA in situ); 1 more
- chac2 (ChaC glutathione specific gamma-glutamylcyclotransferase 2): (Pharyngula:Prim-15, RNA in situ); (Blastula:30%-epiboly, RNA in situ); 32 more
- ybx1: (Blastula:128-cell, RNA in situ); (Segmentation:14-19 somites, RNA in situ); 32 more
- uck2b: (Blastula:30%-epiboly, RNA in situ); (Segmentation:14-19 somites, RNA in situ); 32 more
- hbbe3: (Pharyngula:Prim-25, RT-PCR) PMID:17709232; (Hatching:Long-pec, RT-PCR) PMID:17709232; 9 more
- wdr82: (Segmentation:1-4 somites, RNA in situ); (Cleavage:16-cell, RNA in situ); 32 more
- stm: (Pharyngula:Prim-5, RNA in situ) PMID:14551434; (Gastrula:Germ-ring, RNA in situ); 7 more
- maff: (Blastula:1k-cell, RNA in situ); (Segmentation:1-4 somites, RNA in situ); 39 more
- alg1 (ALG1 chitobiosyldiphosphodolichol beta-mannosyltransferase): (Blastula:Oblong, RNA in situ); (Segmentation:5-9 somites, RNA in situ); 32 more
- ube2g1a: (Gastrula:Bud, RNA in situ); (Blastula:Dome, RNA in situ); 32 more
- timm17a: (Cleavage:16-cell, RNA in situ); (Blastula:512-cell, RNA in situ); 32 more
- cdh1: (Pharyngula:Prim-5, RNA in situ) PMID:12972001; (Pharyngula:High-pec, RNA in situ) PMID:12972001; 5 more
- im:7139550: (Gastrula:Shield, RNA in situ); (Zygote:1-cell, RNA in situ); 32 more
- mpx: (Segmentation:26+ somites, RNA in situ) PMID:11468162; (Larval:Protruding-mouth, RNA in situ) PMID:11698295; 15 more
- sart1: (Segmentation:10-13 somites, RNA in situ); (Cleavage:32-cell, RNA in situ); 32 more
- mos: (Segmentation:20-25 somites, RNA in situ); (Blastula:256-cell, RNA in situ); 32 more
- znf207a: (Segmentation:26+ somites, RNA in situ); (Cleavage:2-cell, RNA in situ); 32 more
- chrna2a: (Segmentation:14-19 somites, RT-PCR) PMID:14643683; (Larval:Protruding-mouth, RNA in situ) PMID:14643683; 11 more
- tmem177: (Gastrula:90%-epiboly, RNA in situ); (Blastula:1k-cell, RNA in situ); 32 more
- pon2: (Segmentation:20-25 somites, RNA in situ); (Blastula:Sphere, RNA in situ); 32 more
- rae1: (Gastrula:Bud, RNA in situ); (Segmentation:5-9 somites, RNA in situ); 32 more
- kif23: (Segmentation:20-25 somites, RNA in situ) PMID:11842131; (Gastrula:50%-epiboly, RNA in situ) PMID:11842131; 22 more

Identifier: ZFA:0001093
Parent terms: is a independent continuant; is a zebrafish anatomical entity
